Organism: Homo sapiens
Source: miEAA, HMDD precursor

microRNAs (10):
- hsa-mir-134
- hsa-mir-155
- hsa-mir-200c
- hsa-mir-27b
- hsa-mir-31
- hsa-mir-328
- hsa-mir-371a
- hsa-mir-483
- hsa-mir-575
- hsa-mir-671

microRNA set: Kawasaki Syndrome
